# MP:0010299 increased mammary gland tumor incidence

Organism: Mus musculus
Source: Enrichr library MGI Mammalian Phenotype 2017
Set type: genes associated with a phenotype

Genes (19):
Cdkn2c, Lzts1, Mcm4, Becn1, Etv6, Brca2, Rint1, Fbxo4, Msh2, Fzr1, Hprt1, Stk3, Pten, Men1, Apc, Met, Pinx1, Cav1, Sirt2
